Gene set: Thromboembolism
Species: Homo sapiens
Database: Harmonizome dataset DisGeNET Gene-Phenotype Associations
Description: The formation of a blood clot inside a blood vessel that subsequently travels through the blood stream from the site where it formed to another location in the body, generally leading to vascular occlusion at the distant site. (Human Phenotype Ontology, HP_0001907)
Link: https://www.disgenet.org/browser/0/1/0/C1112433
Set type: phenotype
Association: gene-phenotype associations curated from genetic association studies
Measurement: genetic association by data aggregation from genome-wide association and other genetic association studies

Genes (25):
- A2M (alpha-2-macroglobulin)
- CBS (cystathionine beta-synthase)
- ENTPD1 (ectonucleoside triphosphate diphosphohydrolase 1)
- EPOR (erythropoietin receptor)
- F12 (coagulation factor XII)
- F13A1 (coagulation factor XIII A chain)
- F2 (coagulation factor II, thrombin)
- F5 (coagulation factor V)
- F7 (coagulation factor VII)
- FCGR2C (Fc gamma receptor IIc (gene/pseudogene))
- GAS6 (growth arrest specific 6)
- HABP2 (hyaluronan binding protein 2)
- INHBA (inhibin subunit beta A)
- JAK2 (Janus kinase 2)
- LPA (lipoprotein(a))
- MERTK (MER proto-oncogene, tyrosine kinase)
- MMACHC (metabolism of cobalamin associated C)
- MTHFR (methylenetetrahydrofolate reductase)
- PIGA (phosphatidylinositol glycan anchor biosynthesis class A)
- PLAT (plasminogen activator, tissue type)
- PLAU (plasminogen activator, urokinase)
- PRDX1 (peroxiredoxin 1)
- PRKAR1A (protein kinase cAMP-dependent type I regulatory subunit alpha)
- PROC (protein C, inactivator of coagulation factors Va and VIIIa)
- PROS1 (protein S)
